Organism: Mus musculus
Source: CellMarker 2.0
Tissue: Intestine
Condition: normal

Marker genes (4):
- Atoh1 (atonal bHLH transcription factor 1): experiment (PMID 34732579)
- Defa21 (defensin, alpha, 21): experiment (PMID 34732579)
- Lyz1 (lysozyme 1): experiment (PMID 34732579)
-  Paneth: experiment (PMID 34732579)

Cell type: Secretory progenitor cell, Intestine
Papers: Single-cell sequencing of rotavirus-infected intestinal epithelium reveals cell-type specific epithelial repair and tuft cell infection. Proceedings of the National Academy of Sciences of the United States of America 2021 (PMID 34732579)
